Organism: Mus musculus
Source: Alliance of Genome Resources curated wild-type expression
Aspect: anatomical structure

Genes expressed here (5):
- Ctnnb1 (catenin beta 1): (TS28, RNA in situ)
- Ptch1 (patched 1): (TS27, RNA in situ)
- Ca3 (carbonic anhydrase 3): (TS26, RNA in situ)
- Aldh1a2 (aldehyde dehydrogenase family 1, subfamily A2): (TS26, RNA in situ) PMID:29093497
- Bmp4 (bone morphogenetic protein 4): (TS26, RNA in situ)

Structure: lamina propria of ureter
Identifier: EMAPA:28841
Parent terms: part of ureter
